Compound: PD138902
Species: Homo sapiens
Database: Probes & Drugs

Targets (4):
- CAVIN4 (caveolae associated protein 4): covalent
- MURE: covalent
- MURB: covalent
- MURD: covalent
